GO term: S-methyl-5-thioribose-1-phosphate isomerase activity
Species: Dictyostelium discoideum
Database: Gene Ontology annotations
Description: Catalysis of the reaction: S-methyl-5-thio-alpha-D-ribose 1-phosphate = S-methyl-5-thio-D-ribulose 1-phosphate.
Identifier: GO:0046523
Synonyms: 5-methylthioribose-1-phosphate isomerase activity
Parent terms: is a intramolecular oxidoreductase activity, interconverting aldoses and ketoses
Aspect: molecular function
Evidence codes: IBA biological aspect of ancestor; IEA electronic annotation

Genes annotated directly (1):
- DDB_G0283309 (translation initiation factor eIF-2B alpha subunit): enables, IEA; IBA
